protein binding (part 29 of 61)
Homo sapiens, Gene Ontology annotations

Binding to a protein.

Identifier: GO:0005515
Synonyms: protein amino acid binding
Parent terms: is a binding
Child terms with annotated genes: SNARE binding (98); opsonin binding (21); complement binding (25); farnesylated protein binding (1); G-protein alpha-subunit binding (31); fibronectin binding (29); p53 binding (71); opsin binding (5); dystroglycan binding (12); signaling receptor binding (1356); calmodulin binding (123); lamin binding (17); profilin binding (12); beta-catenin binding (105); cytoskeletal protein binding (962); transcription factor binding (592); Wnt-protein binding (31); growth factor binding (128); enzyme binding (2112); protein domain specific binding (603); cytokine binding (142); clathrin binding (47); cyclin binding (32); hemoglobin binding (9); GTP-dependent protein binding (24); beta-2-microglobulin binding (11); kininogen binding (2); heat shock protein binding (133); translation initiation factor binding (33); G-protein beta-subunit binding (24); G-protein gamma-subunit binding (2); haptoglobin binding (2); ubiquitin-like protein binding (112); copper-dependent protein binding (2); GTPase activating protein binding (12); apolipoprotein binding (18); very-low-density lipoprotein particle binding (5); inhibin binding (4); nodal binding (6); co-receptor binding (13); histone binding (172); identical protein binding (2226); X11-like protein binding (1); ATP-dependent protein binding (7); SMC family protein binding (1); laminin binding (25); proteoglycan binding (40); angiostatin binding (4); phosphatidylinositol 3-kinase binding (27); insulin binding (5); insulin receptor substrate binding (13); transmembrane transporter binding (148); S100 protein binding (14); alpha-catenin binding (11); gamma-catenin binding (12); dynein light chain binding (9); dynein heavy chain binding (14); dynein intermediate chain binding (37); TRAIL binding (5); SMAD binding (79)
Aspect: molecular function
Further genes annotated only to more specific terms: 1014
Evidence codes: IDA direct assay; IMP mutant phenotype; IPI physical interaction; ISS sequence or structural similarity; TAS traceable author statement

Genes annotated directly, continued:
- CLEC4C: enables, IPI with MAL PMID:32296183; IPI with KTN1 PMID:32296183; IPI with CLDN22 PMID:32296183
- SMYD4: enables, IPI with HDAC1 PMID:30110327
- STAT6: enables, IPI with NMI PMID:20211142; IPI with STING1 (occurs in nucleus) PMID:22000020; IPI with TBK1 PMID:22000020; IPI with EP300 PMID:23461825; 4 more
- CKAP5: enables, IPI with TACC1 PMID:11903063; IPI with TACC1 PMID:14603251; IPI with HNRNPA2B1 PMID:15703215; IPI with NCK1 PMID:17474147; 9 more
- WASHC1: enables, IPI with WASHC2C PMID:19922874; IPI with BECN1 PMID:23974797; IPI with EXOC8 (occurs in endosome; occurs in late endosome) PMID:24344185; IPI with EXOC1 PMID:24344185; 4 more
- CCAR1: enables, IPI with TRIM63 PMID:18157088; IPI with UniProtKB:Q9EPK5 (occurs in nucleus; occurs in cytoplasm) PMID:20594350; IPI with WWTR1 PMID:20594350; IPI with U2AF2 PMID:22365833; 11 more
- SYNDIG1: enables, IPI with FATE1 PMID:25416956; IPI with GPR42 PMID:32296183; IPI with FFAR2 PMID:32296183; IPI with LEPROTL1 PMID:32296183; 12 more
- FRA10AC1: enables, IPI with MAP3K12 PMID:16169070; IPI with IK PMID:22365833; IPI with SF3B2 PMID:22365833; IPI with CHERP PMID:22365833; 7 more
- TUSC2: enables, IPI with RBPMS PMID:25416956; IPI with MDFI PMID:25416956; IPI with RBPMS PMID:29892012; IPI with MDFI PMID:29892012; 3 more
- FZD7: enables, IPI with UBQLN1 PMID:16189514; IPI with SDCBP (occurs in plasma membrane) PMID:18256285; IPI with WNT3 PMID:18313787; IPI with WNT3 PMID:21314951; 61 more
- MAGI3: enables, IPI with TGFA PMID:15652357; IPI with ADRB1 PMID:16316992; IPI with MED28 PMID:16964398; IPI with ADRB2 PMID:20353789; 39 more
- ELOVL2: enables, IPI with CERS2 PMID:20937905; IPI with TMEM218 PMID:32296183; IPI with IFITM3 PMID:32296183; IPI with MALL PMID:32296183; 2 more
- RFC2: enables, IPI with PRKAR1A PMID:15655353; IPI with RFC4 (occurs in DNA replication factor C complex) PMID:15655353; IPI with RFC1 (occurs in DNA replication factor C complex) PMID:15655353; IPI with DDX11 PMID:18499658; 8 more
- RABGEF1: enables, IPI with KXD1 PMID:16189514; IPI with EGFR PMID:16499958; IPI with UBB PMID:16499958; IPI with RABEP1 PMID:17450153; 42 more
- BCORL1: enables, IPI with PCGF1 PMID:23523425; IPI with SKP1 PMID:38342987
- IGLV6-57: enables, IPI with HSPA5 PMID:33961781
- PHC3: enables, IPI with OGT PMID:25416956; IPI with AGR2 PMID:32296183
- MTMR14 (myotubularin related protein 14): enables, IPI with TP53BP2 PMID:25416956; IPI with UniProtKB:Q05BL1 PMID:25910212
- RAB3A: enables, IPI with RAB3GAP1 PMID:10859313; IPI with SNCA PMID:15207266; IPI with RPH3A PMID:15207266; IPI with RAB3GAP1 PMID:24891604; 10 more
- TMEM45A: enables, IPI with UniProtKB:A5PKU2 PMID:32296183; IPI with APOA2 PMID:32296183; IPI with IGFBP5 PMID:32296183; IPI with PLN PMID:32296183; 6 more
- FGF23: enables, IPI with UniProtKB:O35082 PMID:17086194; IPI with UniProtKB:O35082 PMID:19966287; IPI with FGFR1 PMID:19966287; IPI with SMAD4 PMID:35512704
- KSR1: enables, IPI with MAP2K2 PMID:11909642; IPI with VRK2 (occurs in endoplasmic reticulum) PMID:20679487; IDA PMID:22572157; IPI with VRK2 (occurs in endoplasmic reticulum) PMID:22752157; 9 more
- SFR1: enables, IPI with RAD51 PMID:21252223; IPI with SWI5 PMID:21252223; IPI with ESR1 PMID:23874500; IPI with NDC80 PMID:25416956; 11 more
- TSPO: enables, IPI with UniProtKB:Q9NRJ1 PMID:17143515; IPI with CREB3L1 PMID:25416956; IPI with CRABP1 PMID:28514442; IPI with CREB3L1 PMID:31515488; 16 more
- LINC01134: enables, IDA (part of positive regulation of cell population proliferation; part of positive regulation of cell growth; part of positive regulation of protein export from nucleus; part of negative regulation of signal transduction by p53 class mediator; occurs in nucleus) PMID:35477447
- CYP20A1: enables, IPI with PIEZO1 PMID:28514442; IPI with PIEZO1 PMID:33961781
- TLCD4: enables, IPI with TMEM120B PMID:32296183; IPI with SCD PMID:32296183; IPI with GOSR2 PMID:32296183; IPI with CDIPT PMID:32296183; 63 more
- UQCRC1 (ubiquinol-cytochrome c reductase core protein 1): enables, IPI with UQCC6 PMID:32161263; IPI with UniProtKB:C9J082 PMID:32814053; IPI with PRMT5 PMID:32814053; IPI with SULT1B1 PMID:32814053; 27 more
- LAPTM5: enables, IPI with GGA3 PMID:17116753; IPI with MCOLN1 PMID:21224396; IPI with LDLRAD1 PMID:25416956; IPI with DISP1 PMID:25416956; 13 more
- ZNF696: enables, IPI with GOLGA6L9 PMID:32296183; IPI with CYSRT1 PMID:32296183; IPI with CDC14B PMID:32296183; IPI with CCNDBP1 PMID:32296183; 31 more
- PPP4R2: enables, IPI with PPP4C PMID:16085932; IPI with PPP4C PMID:18614045; IPI with PPP4C PMID:18715871; IPI with PPP4C PMID:19156129; 8 more
- DMTN: enables, IPI with SLC2A1 PMID:18347014; IPI with ITPKB PMID:23060452; IPI with GOLGA2 PMID:25416956; IPI with TRAF2 PMID:32296183; 2 more
- DHX35: enables, IPI with RIGI PMID:39037956; IPI with MAVS PMID:39037956
- DND1: enables, IPI with FLNA (occurs in nucleus) PMID:28297718; IPI with FLNA (occurs in nucleus) PMID:30021884; IPI with RBPMS2 PMID:32296183
- FBXO17: enables, IDA PMID:18203720; IPI with SKP1 PMID:18203720; IPI with CUL1 PMID:18203720; IPI with CUL1 PMID:21145461; 29 more
- TRIM8: enables, IPI with UBE2L6 PMID:19549727; IPI with UBE2D1 PMID:19549727; IPI with UBE2D4 PMID:19549727; IPI with TNPO2 PMID:32296183; 21 more
- HCK: enables, IPI with CBL PMID:10092522; IPI with UniProtKB:P12504 PMID:11278465; IPI with KHDRBS1 PMID:11278465; IPI with ADAM15 PMID:11741929; 84 more
- TAS1R2: enables, IPI with TAS1R3 PMID:40555359
- IBA57: enables, IPI with ISCA2 PMID:31831856; IPI with ISCA2 PMID:33961781; IPI with ISCA2 PMID:39408793; IPI with ISCA2 PMID:40205054
- NRF1 (nuclear respiratory factor 1): enables, IPI with CCND1 PMID:16864783; IPI with SP4 PMID:25416956; IPI with TRAF2 PMID:25416956; IPI with FHL2 PMID:25416956; 41 more
- ZNF100: enables, IPI with KRTAP12-2 PMID:32296183
- ZRSR2P1: enables, IPI with ZRSR2 PMID:28514442; IPI with SRRM4 PMID:32296183; IPI with U2AF2 PMID:32296183; IPI with MFAP1 PMID:32296183; 4 more
- ZNF563: enables, IPI with KRTAP10-6 PMID:32296183
- EPHA6: enables, IPI with ACVR1 PMID:31483918; IPI with EPHA2 PMID:33961781; IPI with EPHA2 PMID:35384245; IPI with EPHB4 PMID:35384245; 21 more
- COMTD1: enables, IPI with UBQLN1 PMID:25416956
- EXD1: enables, IPI with EML2 PMID:25416956; IPI with UniProtKB:A0A0C4DGQ7 PMID:32296183
- FN1: enables, IPI with UniProtKB:P9WIG5 PMID:10627046; IPI with UniProtKB:P14738 PMID:10788510; IPI with UniProtKB:Q2G015 PMID:10788510; IPI with UniProtKB:Q53971 PMID:11377428; 66 more
- LINGO1: enables, IPI with NGFR PMID:14966521; IPI with UniProtKB:Q99M75 PMID:14966521; IPI with EGFR PMID:17726113; IPI with NGFR PMID:20659559; 15 more
- TOLLIP: enables, IPI with IRAK1 PMID:11397809; IPI with TOM1 PMID:14563850; IPI with TOM1 PMID:15047686; IPI with DAZAP2 PMID:16189514; 82 more
- JAKMIP1: enables, IPI with HTT PMID:17500595; IPI with USP2 PMID:32296183; IPI with YES1 PMID:32296183; IPI with PSMB1 PMID:32296183; 15 more
- CASTOR1: enables, IPI with ZC2HC1A PMID:25416956; IPI with CASTOR2 PMID:26972053; IPI with WDR59 PMID:26972053; IPI with SEH1L PMID:26972053; 15 more
- KRTAP10-10: enables, IPI with CYSRT1 PMID:32296183; IPI with NOTCH2NLC PMID:32296183; IPI with NDUFB7 PMID:32296183; IPI with KRTAP5-9 PMID:32296183; 17 more
- SDCBP2: enables, IPI with UniProtKB:P01134 PMID:11102519; IPI with TM4SF1 PMID:11102519; IPI with TM4SF1 (occurs in apical part of cell) PMID:11102519; IPI with NRXN1 PMID:11152476; 112 more
- TDO2: enables, IPI with ASMTL PMID:16189514; IPI with SDCBP PMID:24722188; IPI with ASMTL PMID:24722188; IPI with EIF4E PMID:24722188; 29 more
- PARVB: enables, IPI with UniProtKB:Q8K4I3 PMID:18325335; IPI with UniProtKB:Q9ES28 PMID:18325335
- SIAE: enables, IPI with FBXO2 PMID:33961781
- MRE11: enables, IPI with NBN (occurs in nucleus) PMID:12419185; IPI with H2AX PMID:12419185; IPI with ATF2 PMID:15916964; IPI with H2AX PMID:16377563; 24 more
- ACKR4: enables, IPI with ARRB2 PMID:23341447; IPI with ARRB1 PMID:23341447
- HOMER2: enables, IPI with NFATC1, NFATC2, NFATC4 PMID:18218901; IPI with LZTS2 PMID:25416956; IPI with RNF41 PMID:25416956; IPI with PALLD PMID:32296183; 1 more
- DYNLT2: enables, IPI with DCDC2 PMID:32296183
- LAGE3: enables, IPI with PDE9A PMID:25416956; IPI with KRT40 PMID:25416956; IPI with TP53RK, GON7, OSGEP, TPRKB PMID:27903914; IPI with OSGEP PMID:28514442; 28 more
- LRCH4: enables, IPI with MDFI PMID:16189514; IPI with MDFI PMID:19060904; IPI with DOCK7 PMID:24255178; IPI with SUGT1 PMID:24255178; 13 more
- CD300LF: enables, IPI with CD300LB PMID:20959446; IPI with CD300LB PMID:29051512; IPI with YAF2 PMID:32296183
- AKIP1: enables, IPI with PRKACA PMID:15630084; IPI with FHL2 PMID:32296183; IPI with GSN PMID:32814053; IPI with FGFR3 PMID:32814053; 19 more
- CCR4: enables, IPI with CCL17 PMID:28381538; IPI with UniProtKB:A5PKU2 PMID:32296183; IPI with RAMP1 (occurs in plasma membrane) PMID:39083597; IPI with RAMP2 (occurs in plasma membrane) PMID:39083597; 1 more
- IL1RAPL2: enables, IPI with FGFR3 PMID:32822567; IPI with PTPRD PMID:32822567; IPI with PTPRS PMID:32822567
- MRPL43: enables, IPI with FXR2 PMID:25416956; IPI with PRKCA PMID:32814053; IPI with YWHAG PMID:32814053; IPI with SETDB1 PMID:32814053; 2 more
- NDEL1: enables, IPI with PAFAH1B1 PMID:10931877; IPI with DISC1 PMID:12812986; IPI with UniProtKB:P63005 PMID:15572112; IPI with DISC1 PMID:17035248; 115 more
- BCAR1 (BCAR1 scaffold protein, Cas family member): enables, IPI with CD2AP PMID:10339567; IPI with SRC PMID:10542110; IPI with CDC42 PMID:10587647; IPI with PTPN1 PMID:10889023; 49 more
- KDM3A: enables, IPI with RPS6KA5 PMID:25535969; IPI with STAT1 PMID:25535969; IPI with VRK1 PMID:37179361
- KIF14: enables, IPI with PRC1 PMID:16431929; IPI with ARRB2 PMID:16820410; IPI with UniProtKB:O46385 PMID:20309963
- MIOS: enables, IPI with SESN2 PMID:25263562; IPI with WDR24 PMID:25263562; IPI with WDR24 PMID:26449471; IPI with SESN2 PMID:26586190; 8 more
- NOL9 (nucleolar protein 9): enables, IPI with TCF4 PMID:25416956; IPI with REL PMID:25416956; IPI with AHNAK PMID:25416956; IPI with PPP5C PMID:28330616; 1 more
- KCNIP1: enables, IPI with KCND2 PMID:10551270; IPI with KCND3 PMID:14980207; IPI with KCNIP2 PMID:15358149; IPI with KCND2 PMID:15358149; 12 more
- GSN: enables, IPI with EZR PMID:10793131; IPI with UniProtKB:P68135 PMID:16531231; IPI with UniProtKB:P68135 PMID:17470807; IPI with ARRB2 PMID:17620599; 200 more
- IL1R1: enables, IPI with SIGIRR PMID:12925853; IPI with TRAF6 PMID:16286467; IPI with PDGFRB PMID:16477012; IPI with IL1RN PMID:33961781; 1 more
- YWHAZ: enables, IPI with BCAR1 PMID:10026197; IPI with UniProtKB:Q6P5Z4 PMID:10026197; IPI with FOXO3 PMID:10102273; IPI with CDC25B PMID:10713667; 515 more
- B4GAT1: enables, IPI with LARGE1 PMID:19587235; IPI with LARGE2 PMID:19587235; IPI with LARGE2 PMID:28514442
- POLA1: enables, IPI with CDC45 PMID:10518787; IPI with MCM7 PMID:10518787; IPI with RBMS1 PMID:10869558; IPI with RPA1 PMID:1311258; 9 more
- KDR: enables, IPI with SRC PMID:12509223; IPI with VEGFA PMID:1417831; IPI with PTPN11 (occurs in endothelial cell of umbilical vein) PMID:15985432; IPI with FLT4 PMID:16530705; 38 more
- COL4A6: enables, IPI with APP PMID:32814053
- CHKA: enables, IDA (part of cellular response to glucose starvation; occurs in lipid droplet; has input PLIN3; has input PLIN2; directly positively regulates protein tyrosine kinase activity) PMID:34077757
- WEE1: enables, IPI with PLK1 PMID:15070733; IPI with FBXW11 PMID:15070733; IPI with BTRC PMID:15070733; IPI with YWHAZ PMID:15161933; 7 more
- DDX11 (DEAD/H-box helicase 11): enables, IPI with RAD21 PMID:17105772; IPI with SMC3 PMID:17105772; IPI with UniProtKB:P03122 PMID:17189189; IPI with PCNA PMID:18499658; 9 more
- HPS6: enables, IPI with DCTN1 PMID:25189619; IPI with HPS3 PMID:25189619; IPI with HPS5 PMID:25189619; IPI with HPS3 PMID:33961781
- MYPN: enables, IPI with ANKRD1 PMID:11309420; IPI with NEB PMID:12482578; IPI with GRID2IP PMID:36115835; IPI with MPDZ PMID:36115835; 17 more
- TBCEL (tubulin folding cofactor E like): enables, IPI with MEOX2 PMID:25416956; IPI with LNX1 PMID:25416956; IPI with OTX2 PMID:32296183; IPI with LBX1 PMID:32296183; 1 more
- NME5: enables, IPI with DYDC1 PMID:16189514; IPI with DYDC2 PMID:16189514; IPI with DYDC2 PMID:19447967; IPI with DYDC1 PMID:25416956; 7 more
- METTL9: enables, IPI with ZFP36 PMID:21784977; IPI with MYG1 PMID:32296183
- PAK5 (p21 (RAC1) activated kinase 5): enables, IPI with PSMF1 PMID:19060904; IPI with CDC42 PMID:20936779; IPI with SORBS3 PMID:25416956; IPI with EMD PMID:25416956; 41 more
- TGM7: enables, IPI with FRS3 PMID:32296183; IPI with SPRY1 PMID:32296183; IPI with PRKAB2 PMID:32296183; IPI with SDS PMID:32296183; 15 more
- CAMK2A (calcium/calmodulin dependent protein kinase II alpha): enables, IPI with BCL10 PMID:17052756; IPI with GRIN2B PMID:19453375; IPI with CAMK2D PMID:20668654; IPI with HSP90AB1 PMID:22939624; 88 more
- AMOTL1 (angiomotin like 1): enables, IPI with YAP1 PMID:21187284; IPI with MPDZ PMID:33961781; IPI with YAP1 PMID:35481651; IPI with GRID2IP PMID:36115835; 22 more
- KRTAP19-6: enables, IPI with VPS37C PMID:32296183; IPI with CYSRT1 PMID:32296183; IPI with CSKMT PMID:32296183; IPI with VGLL3 PMID:32296183; 61 more
- TRAF6: enables, IPI with MAP3K7 PMID:10094049; IPI with TAB1 PMID:10094049; IPI with UniProtKB:Q9QZH6 PMID:10465784; IPI with UniProtKB:P07174 PMID:10514511; 131 more
- TADA2B: enables, IPI with AATF (occurs in nucleolus; occurs in nucleoplasm) PMID:29232376; IPI with CFAP206 PMID:32296183; IPI with ZGPAT PMID:32296183; IPI with MCRS1 PMID:32296183; 5 more
- HLA-C: enables, IPI with KIR2DL1 PMID:12853576; IPI with LILRB2 PMID:12853576; IPI with LILRB2 PMID:17056715; IPI with KIR2DL2 PMID:18322206; 13 more
- PDGFC: enables, IPI with PDGFRA PMID:10806482; IPI with PDGFRA PMID:11297552; IPI with PDGFRA PMID:20534510; IPI with PDGFRA PMID:35384245
- LGR6 (leucine rich repeat containing G protein-coupled receptor 6): enables, IPI with RSPO1 PMID:21727895; IPI with RSPO1 PMID:22615920; IPI with RSPO2 PMID:22615920; IPI with RSPO3 PMID:22615920
- NCKAP5L: enables, IPI with MAPRE1 PMID:26485573; IPI with CDK5RAP2 PMID:26485573
- AARS2: enables, IPI with EHHADH PMID:32296183; IPI with PTPA PMID:32296183
- GPR15 (G protein-coupled receptor 15): enables, IPI with GPR15LG PMID:28936214; IPI with GPR15LG PMID:33758080
- FRS3: enables, IPI with UniProtKB:Q9WMX2-PRO_0000037548 PMID:18985028; IPI with PLSCR1 PMID:25416956; IPI with SPRY2 PMID:25416956; IPI with TCF4 PMID:25416956; 97 more
- DHX36: enables, IPI with PARN PMID:14731398; IPI with EXOSC10 PMID:14731398; IPI with ILF3 PMID:14731398; IPI with ELAVL1 PMID:14731398; 14 more
- ZNF334 (zinc finger protein 334): enables, IPI with CCNDBP1 PMID:16189514; IPI with CCNDBP1 PMID:32296183
- CFI: enables, IPI with UniProtKB:P0C045 PMID:16237761; IPI with GLP1R PMID:23864651
- IL4I1: enables, IPI with WFS1 PMID:32814053; IPI with OPTN PMID:32814053
- SCUBE3: enables, IPI with SCUBE1 PMID:15234972; IPI with MMP2 PMID:21441952; IPI with MMP9 PMID:21441952; IPI with TGFBR2 PMID:21441952
- RIDA (reactive intermediate imine deaminase A): enables, IPI with YTHDF2 PMID:30930054; IPI with BANP PMID:32296183
- RBBP9: enables, IPI with TERF2IP PMID:21044950; IPI with RCBTB2 PMID:32296183
- BLOC1S4: enables, IPI with BLOC1S6 PMID:15102850; IPI with BLOC1S6 PMID:22203680; IPI with BLOC1S6 PMID:33961781
- BPIFA1: enables, IPI with UBQLN1 PMID:25416956; IPI with UniProtKB:A0A0C4DGQ7 PMID:32296183; IPI with CSKMT PMID:32296183; IPI with SIRPB1 PMID:32296183; 44 more
- RAD1: enables, IPI with HUS1 PMID:10359610; IPI with RAD9A PMID:10359610; IPI with HUS1 PMID:14624239; IPI with HUS1 PMID:19464297; 5 more
- GOLGA6A: enables, IPI with CDC7 PMID:32296183; IPI with POLR1C PMID:32296183; IPI with KDM1A PMID:32296183; IPI with USP2 PMID:32296183; 41 more
- TTC23L: enables, IPI with UniProtKB:P0C206 PMID:22458338; IPI with UniProtKB:P14079 PMID:22458338; IPI with IQCE PMID:24722188; IPI with EXOC5 PMID:25416956; 27 more
- ASCC2: enables, IPI with ASCC3 (occurs in nucleus) PMID:28514442; IPI with ASCC3 (occurs in nucleus) PMID:29997253; IPI with PRPF18 PMID:32296183; IPI with KATNAL1 PMID:32296183; 1 more
- DYM: enables, IPI with PPIB (occurs in perinucleolar compartment) PMID:21280149; IPI with GOLM1 PMID:21280149
- GTF3C4 (general transcription factor IIIC subunit 4): enables, IPI with GTF3C6 PMID:17409385; IPI with GTF3C3 PMID:33961781
- RRAGB: enables, IPI with RRAGC PMID:11073942; IPI with RRAGD PMID:11073942; IPI with LAMTOR1 PMID:20381137; IPI with RRAGC PMID:20381137; 17 more
- PPP6R1: enables, IPI with NFKBIE PMID:14743216; IPI with NFKBIE PMID:16769727; IPI with PPP6C PMID:16769727; IPI with PPP6C PMID:18186651; 16 more
- KIR2DS5: enables, IPI with TYROBP PMID:18624290; IPI with UniProtKB:A0A583ZBW8 PMID:28685972; IPI with HLA-C PMID:28685972
- SLC25A31: enables, IPI with KRTAP10-8 PMID:32296183; IPI with UniProtKB:Q6FHY5 PMID:32296183
- CEBPA: enables, IPI with UniProtKB:P03122 PMID:12692227; IPI with UniProtKB:P06422 PMID:12692227; IPI with RB1 PMID:15107404; IPI with SMARCA2 PMID:15107404; 27 more
- RPS27A: enables, IPI with RNF11 PMID:14755250; IPI with DNAJB2 PMID:15936278; IPI with DAZAP2 PMID:16189514; IPI with UniProtKB:O52302, HSP90AA1, SLC3A2, HSP90AB1 PMID:20374249; 17 more
- GNPDA2: enables, IPI with TRIM27 PMID:25416956; IPI with AMDHD2 PMID:25416956; IPI with TRIM27 PMID:29892012; IPI with AMDHD2 PMID:29892012; 6 more
- TMEM74: enables, IPI with FATE1 PMID:25416956; IPI with AQP6 PMID:32296183; IPI with MS4A13 PMID:32296183; IPI with TMEM42 PMID:32296183; 1 more
- TCF24: enables, IPI with TCF4 PMID:32296183; IPI with MAGEC3 PMID:32296183
- RIPK1: enables, IPI with NUP62 PMID:10356400; IPI with CASP8 PMID:12884866; IPI with CASP10 PMID:12884866; IPI with CASP8 PMID:12887920; 68 more
- LCE3D: enables, IPI with UniProtKB:A0A0S2Z4U3 PMID:32296183; IPI with CYSRT1 PMID:32296183; IPI with LCE2B PMID:32296183; IPI with TSPAN4 PMID:32296183; 46 more
- CTNNA3: enables, IPI with CTNNB1 PMID:11590244; IPI with UniProtKB:P04591-PRO_0000038596 PMID:22190034; IPI with JUP PMID:23136403; IPI with CTNNB1 (occurs in cytoplasm) PMID:23136403; 74 more
- ENPP4: enables, IPI with TMBIM6 PMID:32296183; IPI with TMEM147 PMID:32296183
- DYRK4: enables, IPI with HSP90AB1 PMID:22939624; IPI with DYRK2 PMID:23602568; IPI with HSP90AA1 PMID:25036637; IPI with MID1 PMID:25416956; 3 more
- SLC2A3: enables, IPI with CREB3L1 PMID:32296183; IPI with SMIM43 PMID:35810171; IPI with MPDZ PMID:36115835; IPI with DLG4 PMID:36115835; 16 more
- NR4A2: enables, IPI with TCEAL5 PMID:20195357; IPI with CDKN2D PMID:31515488; IPI with CDKN2D PMID:32296183; IPI with ODAD2 PMID:32296183; 1 more
- ZNF683: enables, IPI with CYSRT1 PMID:32296183; IPI with PRR20D PMID:32296183; IPI with KRTAP6-2 PMID:32296183; IPI with RHOXF2 PMID:32296183; 1 more
- SEMA3G: enables, IPI with DESI2 PMID:32296183
- GP2: enables, IPI with JAGN1 PMID:32296183
- NR1H4: enables, IPI with SMARCD1 PMID:12917342; IPI with NCOA1 PMID:14684751; IPI with NCOA1 PMID:14698205; IPI with NR0B2 PMID:15317749; 9 more
- UBA5: enables, IPI with GABARAPL2 PMID:16189514; IPI with GABARAP PMID:20562859; IPI with GABARAPL2 PMID:20562859; IPI with UFM1 PMID:20562859; 27 more
- PYGL: enables, IPI with PYGB PMID:25416956; IPI with PYGB PMID:25910212; IPI with PYGB PMID:32296183; IPI with PYGM PMID:32296183; 1 more
- TAL2 (TAL bHLH transcription factor 2): enables, IPI with TCF4 PMID:25416956; IPI with TCF4 PMID:33961781
- ST13: enables, IPI with APOE PMID:21163940; IPI with NOS3 PMID:21163940; IPI with PSEN1 PMID:21163940; IPI with HTT PMID:25959826; 2 more
- STX8: enables, IPI with VTI1B PMID:16189514; IPI with VTI1B PMID:21516116; IPI with STX4 PMID:25416956; IPI with VTI1B PMID:28514442; 73 more
- RPP30: enables, IPI with RPP14 PMID:15096576; IPI with HMG20A PMID:25416956; IPI with RPP14 PMID:28514442; IPI with POP5 PMID:28514442; 8 more
- H4C1: enables, IPI with HDAC1 PMID:10220385; IPI with HINFP PMID:14585971; IPI with YWHAZ PMID:15161933; IPI with KMT5A PMID:15933069; 115 more
- GLP1R: enables, IPI with GPR37 PMID:23864651; IPI with SLC31A2 PMID:23864651; IPI with SYNGR3 PMID:23864651; IPI with CAND2 PMID:23864651; 44 more
- DHX37: enables, IPI with UTP14A PMID:30582406
- NEU2: enables, IPI with NOTCH2NLA PMID:25416956; IPI with NOTCH2NLA PMID:25910212; IPI with GBA3 PMID:26193330; IPI with CYSRT1 PMID:32296183
- VTN: enables, IPI with SERPINE1 PMID:12808446; IPI with UniProtKB:P0C045 PMID:16237761; IPI with UniProtKB:Q4KTX9 PMID:24664511; IPI with GOPC PMID:25416956; 21 more
- SGO1: enables, IPI with PPP2CA PMID:16541025; IPI with PPP2R5D PMID:16541025; IPI with PPP2R5A (occurs in chromosome, centromeric region) PMID:16541025; IPI with PPP2R1A PMID:16580887; 25 more
- ARHGAP29: enables, IPI with KLF11 PMID:32814053; IPI with HTT PMID:32814053; IPI with BAG6 PMID:32814053; IPI with NUP58 PMID:32814053
- ATP7B: enables, IPI with ATOX1 PMID:12968035; IPI with COMMD1 (occurs in perinuclear region of cytoplasm) PMID:12968035; IPI with DCTN4 PMID:16554302; IPI with ZBTB16 PMID:16676348; 2 more
- PRP4K: enables, IPI with UniProtKB:P04590 PMID:15452250; IPI with POLR3F PMID:16169070; IPI with KLF13 (occurs in nucleus) PMID:17513757; IPI with ARRB2 PMID:17620599; 1 more
- LLGL1: enables, IPI with MYH10 PMID:7542763
- KIRREL3-AS3 (KIRREL3 antisense RNA 3): enables, IPI with PSMA3 PMID:25416956
- SYT16: enables, IPI with ZBTB14 PMID:25416956; IPI with AGTRAP PMID:25416956; IPI with PHC2 PMID:25416956; IPI with RTN4 PMID:25416956; 37 more
- PTPN4: enables, IPI with KAT5 PMID:16169070; IPI with NCK1 PMID:17474147; IPI with CRK PMID:21988832; IPI with MAPK12 PMID:25158884; 4 more
- KAZN: enables, IPI with FXR1 PMID:21653829; IPI with TSC1 PMID:21653829; IPI with LZTS2 PMID:25416956; IPI with USP2 PMID:32296183; 8 more
- HORMAD1: enables, IPI with UniProtKB:Q6FHY5 PMID:32296183; IPI with MYG1 PMID:32296183; IPI with DCDC2 PMID:32296183
- TMEM25: enables, IPI with GLRX3 PMID:25416956; IPI with RABGGTB PMID:25416956; IPI with GLRX3 PMID:29892012
- RXRA: enables, IPI with HMGA1 PMID:10428834; IPI with UniProtKB:Q9JLI4 PMID:10866662; IPI with UniProtKB:Q03463-PRO_0000278730 PMID:11915042; IPI with PPARA PMID:11915042; 46 more
- EPS8L2: enables, IPI with ABI1 PMID:14565974; IPI with UniProtKB:G5E9A7 PMID:32814053; IPI with KIF1B PMID:32814053; IPI with WFS1 PMID:32814053; 4 more
- CDR2L: enables, IPI with CDR2 PMID:27173435; IPI with CDR2 PMID:28514442; IPI with BFSP2 PMID:28514442; IPI with ZBTB42 PMID:32296183; 65 more
- GSC-DT: enables, IDA (part of endodermal cell differentiation; has input BRD3; directly positively regulates molecular condensate scaffold activity) PMID:32895492
- TRPC4: enables, IPI with MX1 PMID:15757897; IPI with EPB41 PMID:16254212; IPI with SESTD1 PMID:20164195
- NIPBL: enables, IPI with MAU2 PMID:16682347; IPI with MAU2 PMID:16802858; IPI with HINFP PMID:17577209; IPI with MAU2 PMID:21934712; 3 more
- RNASEL: enables, IPI with IQGAP1 PMID:20875083; IPI with ABCE1 PMID:7539425
- KLHL10: enables, IPI with GSTO2 PMID:32296183
- PHOX2A: enables, IPI with HTRA2 PMID:32814053; IPI with PRPH PMID:32814053; IPI with DNM2 PMID:32814053
- SPZ1: enables, IPI with DTNB PMID:25416956; IPI with HERC2 PMID:28514442; IPI with DTNB PMID:31515488; IPI with DTNB PMID:32296183; 2 more
- CD27: enables, IPI with CD70 PMID:12324477; IPI with SIVA1 PMID:16683188; IPI with ACTN2 PMID:25910212; IPI with CD70 PMID:28514442; 9 more
- MIER3: enables, IPI with STK16 PMID:32296183; IPI with MCRS1 PMID:32296183
- NOS1AP: enables, IPI with FAM133A PMID:25416956; IPI with TRAF4 PMID:25416956; IPI with NKAP PMID:25814554; IPI with NKAP PMID:28514442; 26 more
- TPD52L1: enables, IPI with YWHAB PMID:12963375; IPI with YWHAZ PMID:12963375; IPI with MAL2 PMID:12963375; IPI with MAP3K5 PMID:14761963; 11 more
- CCDC174: enables, IPI with EIF4A3 PMID:16189514; IPI with ALOX5 PMID:32296183; IPI with EIF4A3 PMID:32296183; IPI with NAA10 PMID:32296183; 1 more
- NAPA: enables, IPI with USE1 PMID:15029241; IPI with BNIP1 PMID:15272311; IPI with NSF PMID:15322554; IPI with SNAP23 PMID:16189514; 16 more
- SRRT: enables, IPI with HTT PMID:17500595; IPI with ERBB4 PMID:20858735; IPI with NCBP2, NCBP1 PMID:23793891; IPI with NCBP2 PMID:26382858; 2 more
- CXCR1: enables, IPI with CXCL8 PMID:30384436; IPI with UniProtKB:A5PKU2 PMID:32296183; IPI with IGFBP5 PMID:32296183; IPI with FATE1 PMID:32296183; 24 more
- DISC1: enables, IPI with EIF3H PMID:12812986; IPI with PCNT (occurs in centrosome; occurs in chromosome, centromeric region) PMID:12812986; IPI with COL6A2 PMID:12812986; IPI with ATF4 PMID:12812986; 229 more
- ATP6V0E1: enables, IPI with TMEM218 PMID:32296183; IPI with GPR25 PMID:32296183; IPI with CDIPT PMID:32296183; IPI with APOD PMID:32296183; 12 more
- BCL2L11: enables, IPI with BCL2L1 PMID:14596824; IPI with UniProtKB:Q8IVG9 PMID:15661735; IPI with BCL2 PMID:15694340; IPI with UniProtKB:P97287 PMID:15694340; 72 more
- NSMCE1: enables, IPI with SMC6 (occurs in nucleus; occurs in Smc5-Smc6 complex) PMID:14701739; IPI with NSMCE3 (occurs in nucleus; occurs in Smc5-Smc6 complex) PMID:18086888; IPI with SMC6 (occurs in nucleus; occurs in Smc5-Smc6 complex) PMID:18086888; IPI with NSMCE3 (occurs in nucleus; occurs in Smc5-Smc6 complex) PMID:20864041; 10 more
- PBX2: enables, IPI with TLX1 PMID:19559479; IPI with PKNOX1 PMID:19559479; IPI with HOXA1 PMID:25416956; IPI with CARD9 PMID:25416956; 21 more
- SETD1A: enables, IPI with POU2F1 PMID:12670868; IPI with HCFC1 PMID:12670868; IPI with POLR2A PMID:17998332; IPI with HCFC1 PMID:17998332; 17 more
- SLC23A2: enables, IPI with CLSTN3 PMID:34673103
- MAP3K10: enables, IPI with MAP3K21 PMID:20936779; IPI with MAP3K21 PMID:32707033
- VPS37B (VPS37B subunit of ESCRT-I): enables, IPI with TSG101 PMID:15218037; IPI with VPS28 PMID:15218037; IPI with MVB12A, TSG101 PMID:18005716; IPI with IST1 PMID:19129479; 42 more
- TEAD1: enables, IPI with UniProtKB:Q80V24 PMID:15140898; IPI with YAP1 PMID:18579750; IPI with WWTR1 PMID:19324877; IPI with YAP1 PMID:22863277; 26 more
- TMX3: enables, IPI with FHL3 PMID:25416956; IPI with PECAM1 PMID:32814053; IPI with CALR PMID:32814053; IPI with DLST PMID:32814053; 1 more
- TMEM107: enables, IPI with TMEM237, TMEM231, MKS1, TMEM216 PMID:26595381; IPI with MKS1 PMID:26595381; IPI with EBAG9 PMID:32296183; IPI with CCL21 PMID:32296183; 38 more
- SERF1A: enables, IPI with SNCA PMID:22854022; IPI with SNCA PMID:31034892; IPI with ELOVL7 PMID:32296183; IPI with ABHD16A PMID:32296183; 10 more
- NOL8: enables, IPI with RRAGC PMID:11073942; IPI with NOL8 PMID:14660641; IPI with RRAGA PMID:14660641; IPI with RRAGC PMID:14660641; 4 more
- KPTN: enables, IPI with OTUD3 PMID:33961781; IPI with OTUD3 PMID:38288086
- MID1 (midline 1): enables, IPI with UBE2D1 PMID:19549727; IPI with UBE2D3 PMID:19549727; IPI with UBE2D2 PMID:19549727; IPI with UBE2L3 PMID:19549727; 55 more
- WDR18: enables, IPI with PELP1 (occurs in nucleus) PMID:21326211; IPI with SENP3 PMID:21326211; IPI with TEX10 PMID:21326211; IPI with PELP1 (occurs in nucleus) PMID:28514442; 8 more
- DYNLT2B (dynein light chain Tctex-type 2B): enables, IPI with GTF2F2 PMID:20195357; IPI with ACTN2 PMID:25910212; IPI with DYNC2I1 PMID:26044572; IPI with DYNLT1 PMID:27173435; 3 more
- PRR20E: enables, IPI with FOXP3 PMID:25910212; IPI with UniProtKB:A0A0S2Z5G4 PMID:26871637; IPI with RBM10 PMID:26871637; IPI with BANP PMID:26871637; 2 more
- PLAC9: enables, IPI with EMILIN1 PMID:25416956; IPI with SNAPIN PMID:32296183; IPI with GPRASP2 PMID:32296183; IPI with EMILIN1 PMID:32296183
- RPSA: enables, IPI with RPS21 PMID:16169070; IPI with PPP1R16B PMID:16263087; IPI with TINF2 PMID:21044950; IPI with KARS1 PMID:24212136; 13 more
- USPL1: enables, IPI with SUMO2 PMID:21988832; IPI with SUMO3 PMID:22878415; IPI with SUMO2 PMID:22878415; IPI with SUMO1 PMID:22878415; 3 more
- COQ4: enables, IPI with COQ5 PMID:25152161; IPI with COQ5 PMID:27499296; IPI with COQ7 PMID:27499296; IPI with COQ3 PMID:27499296; 2 more
- ZNF3: enables, IPI with ZNF212 PMID:18255255; IPI with MTUS2 PMID:25416956; IPI with TRAF4 PMID:25416956; IPI with SSX2IP PMID:25416956; 8 more
- KMT2E: enables, IPI with TP53 PMID:21423215; IPI with HCFC1 PMID:23629655; IPI with NCR2 (occurs in cytoplasm) PMID:23958951; IPI with ATP13A1 PMID:32296183
- GMCL2: enables, IPI with GAGE5 PMID:16189514; IPI with UniProtKB:Q9UEU5 PMID:16189514; IPI with GAGE5 PMID:21516116; IPI with IKZF1 PMID:21516116; 27 more
- LCN2: enables, IPI with FAM25A PMID:32296183; IPI with CTDSP2 PMID:32296183; IPI with TRIAP1 PMID:32296183; IPI with SGTA PMID:32296183; 53 more
- PTMA: enables, IPI with UniProtKB:P27958-PRO_0000037576 PMID:15607035; IPI with NUPR1 PMID:16478804; IPI with TERF2IP PMID:21044950; IPI with KEAP1 PMID:25416956; 6 more
- CDH15: enables, IPI with SGTA PMID:25416956; IPI with SGTA PMID:32296183; IPI with SGTB PMID:32296183; IPI with UBQLN2 PMID:32296183
- TRMU: enables, IPI with MBL2 PMID:33961781
- SH3RF1: enables, IPI with RAC1 PMID:20696164; IPI with RAC1 PMID:20936779; IPI with SIAH2 PMID:21586138; IPI with SIAH2 PMID:25438054; 2 more
- NPAT: enables, IPI with HINFP PMID:15988025; IPI with HINFP PMID:18850719; IPI with CDKN1C PMID:19170105
- WDR91: enables, IPI with HTT PMID:17500595; IPI with WDR81 PMID:26783301; IPI with WDR81 PMID:27126989; IPI with HTT PMID:32814053
- F2: enables, IPI with THBD PMID:14691232; IPI with UniProtKB:Q846V4 PMID:16230339; IPI with UniProtKB:Q846V4 PMID:16230340; IPI with SERPINC1 PMID:2013320; 8 more
- DPM3: enables, IPI with DPM1 PMID:10835346; IPI with DPM1 (occurs in dolichol-phosphate-mannose synthase complex) PMID:10835346; IPI with DPM2 PMID:10835346; IPI with UniProtKB:Q9Z325 PMID:10835346; 7 more
- SNRNP35: enables, IPI with SBK3 PMID:32296183; IPI with CLK3 PMID:32296183; IPI with CKS1B PMID:32296183; IPI with U2AF1 PMID:32296183; 13 more
- SLC25A4: enables, IPI with PPID PMID:16507998; IPI with LRRK2 PMID:21370995; IPI with NR4A1 PMID:24316735; IPI with LRRK2 PMID:24725412; 3 more
- SLC35E1 (solute carrier family 35 member E1): enables, IPI with MPP1 PMID:32296183; IPI with FTHL17 PMID:32296183
- ECHS1: enables, IPI with TOMM20 PMID:14557246; IPI with TOMM22 PMID:14557246; IPI with STAT3 PMID:23416296; IPI with UniProtKB:P42227 PMID:23416296; 3 more
- DAGLA: enables, IPI with UniProtKB:P11798 PMID:23502535; IPI with TMEM218 PMID:32296183; IPI with UniProtKB:A5PKU2 PMID:32296183; IPI with UPK1B PMID:32296183; 7 more
- LTB4R2: enables, IPI with RAMP1 (occurs in plasma membrane) PMID:39083597
- NOTCH2NLC: enables, IPI with NOTCH2 PMID:29856954; IPI with UniProtKB:A2BDE7 PMID:32296183; IPI with FAM221A PMID:32296183; IPI with CYSRT1 PMID:32296183; 214 more
